Organism: Caenorhabditis elegans
Source: WormEnrichr library Phenotypes WormBase 2018
Set type: genes associated with a phenotype

Genes (15):
- dpy-2 (Cuticle collagen dpy-2)
- bli-3 (Dual oxidase 1)
- sqt-2 (Nematode cuticle collagen N-terminal domain-containing protein)
- sqt-3 (Collagen triple helix repeat protein;Cuticle collagen 1)
- dpy-10 (Cuticle collagen dpy-10)
- duox-2 (NAD(P)H oxidase (H2O2-forming))
- F52E1.12 (pseudo)
- dpy-3 (Nematode cuticle collagen N-terminal domain-containing protein)
- dpy-7 (Cuticle collagen dpy-7)
- dpy-8 (Nematode cuticle collagen N-terminal domain-containing protein)
- F53G12.18 (Nematode cuticle collagen N-terminal domain-containing protein)
- sqt-1 (Cuticle collagen sqt-1)
- nhr-25 (Nuclear hormone receptor family member nhr-25)
- Y11D7A.16 (pseudo)
- Y113G7A.2 (pseudo)

Gene list: struts variant WBPhenotype:0001515
